Disease: distal arthrogryposis type 3
Species: Drosophila melanogaster
Database: Alliance of Genome Resources disease annotations
Description: A distal arthrogryposis characterized by distal arthrogryposis with short stature and cleft palate that has material basis in heterozygous mutation in the PIEZO2 gene on chromosome 18p11.22-p11.21.
Identifier: DOID:0111607
Synonyms: camptodactyly, cleft palate, and clubfoot; camptodactyly-cleft palate-clubfoot syndrome; DA3; distal arthrogryposis multiplex congenita, type 2a; distal arthrogryposis multiplex congenita, type IIa; Gordon syndrome
Parent terms: is a distal arthrogryposis; is a autosomal dominant disease; is a clubfoot; is a cleft palate; is a Congenital Hand Deformities
Evidence codes: IEA electronic annotation

Associated genes (2):
- Piezo (piezo): implicated via orthology, IEA based on PIEZO2 (Hsa)
- Pzl (Piezo-like): implicated via orthology, IEA based on PIEZO2 (Hsa)
